microRNA set: response to ammonium ion
Species: Homo sapiens
Database: miEAA, miRPathDB GO Biological process mature

microRNAs (10):
hsa-miR-133b, hsa-miR-146a-5p, hsa-miR-17-3p, hsa-miR-224-5p, hsa-miR-29a-3p, hsa-miR-29c-5p, hsa-miR-369-5p, hsa-miR-451a, hsa-miR-550a-3p, hsa-miR-96-5p
